Organism: Homo sapiens
Source: Enrichr library Enrichr Users Contributed Lists 2020
Set type: gene lists contributed by users
Resource: https://maayanlab.cloud/Enrichr

Genes (488):
ABCB4, ABR, ACAA2, ACO2, ACOX3, ADD3, AKT1S1, ALDH5A1, ALG1, ALG1L2, ALKBH3, ANAPC16, ANAPC4, ANKRD9, APIP, ARAP2, ARHGAP5, ARID3B, ARPC3, ASB3, ASPN, ATAD2, ATP2A2, ATP6V1C2, ATP8B5P,
ATXN2L, AURKA, BACE2, BAG2, BAZ1A, BCAS1, BCDIN3D, BCL7A, BCL9L, BDKRB2, BGLAP, BMPR2, BOD1L1, BTBD1, CALHM2, CALM1, CAPSL, CASQ1, CAT, CCDC162P, CCDC30, CCDC43, CCDC47, CCDC88B, CCDC88C,
CCDC93, CCHCR1, CCL21, CCR10, CCR3, CCR4, CCR9, CCT6A, CD300A, CD300C, CD3D, CD3E, CD40LG, CD7, CD82, CD8A, CD96, CDC42EP3, CDKN3, CDO1, CDYL2, CENPF, CEP135, CEP57, CFDP1,
CHCHD4, CHD3, CHML, CIDEA, CIZ1, CLEC12A, CLN3, CLSPN, CLTC, CMBL, CMPK1, CMTM3, COMMD2, COQ3, COQ7, COX6B1, CPPED1, CPSF3, CREG1, CRLF1, CTSA, CTSW, CWF19L2, CXCL16, CYSLTR2,
DAD1, DAPL1, DCAF6, DCHS1, DCUN1D2, DDB1, DEK, DHRS1, DHX16, DHX33, DLGAP5, DNAH14, DNAJB13, DNASE1, DNPEP, DOCK5, DOK2, DPF2, DRC2, DYNC1LI2, DYNLRB1, ECD, EDARADD, EDF1, EEF1A1,
EEF1A1P5, EHMT1, EIF1AX, EIF1AY, EIF1B, EIF3F, ELAC2, ELMOD3, EMC9, ENO3, ENPP1, EOMES, EPAS1, EPHA1, EPHB6, ERGIC3, FAM171A2, FANCG, FARP2, FBLN2, FBXO30, FBXO32, FBXO7, FCER1A, FGF11,
FKBP10, FRMD4A, FSD1, FST, FTSJ1, FXYD3, GABBR1, GAPDH, GAS6, GCAT, GHITM, GLTP, GNAS, GNG2, GOLGA5, GOSR2, GPATCH1, GPR75-ASB3, GSTK1, GTF3C5, GYPC, HBZ, HCST, HDAC7, HDLBP,
HEATR4, HECA, HEMGN, HERC1, HNRNPH3, HS2ST1, HSP90AA1, HSP90AA4P, HSP90AB1, HSP90AB3P, HSPA1A, HSPA2, HSPE1, IFITM1, IFITM3, IGBP1, IGBP1C, IGFBP4, IGHM, IL6ST, IL7R, ILKAP, IPCEF1, ITGA5, ITSN1,
IVD, JMJD8, JPH4, JUP, KAT8, KIAA1328, KIF15, KIF1A, KIFAP3, KLHL27, KLRC4-KLRK1, KLRK1, L2HGDH, L3MBTL2, LAIR1, LAIR2, LAMB3, LCK, LIN9, LIPE, LIX1L, LNPEP, LPAR3, LRRIQ3, LTB,
LY6G6D, LY9, LYSMD2, MAL, MAP4K5, MARCKSL1, MAST4, MASTL, MAT2A, MAVS, MDK, MED8, MFGE8, MFNG, MIA, MLLT10, MLLT3, MMAB, MMD, MNMIP1, MOB4, MRPL15, MRPL17, MRPL9, MRPS31,
MTERF1, MTHFS, MTIF3, MTRR, MTSS1, MTX3, MYLIP, N4BP3, NCOA7, NDFIP2, NDRG2, NDUFC1, NDUFV3, NEIL1, NKIRAS1, NPM2, NPW, NPY, NQO1, NR1D1, NREP, NUF2, NUP35, NUP43, NUPR1,
OAT, OAZ1, OSBPL1A, OSGEP, P2RX4, P2RY1, PARD6A, PBX3, PCIF1, PDRG1, PELI2, PEX6, PFDN1, PGBD1, PGBD2, PGPEP1, PGRMC1, PGRMC2, PHF20, PIGL, PIK3R5, PLA2G12A, PLCD4, PLCG1, PLVAP,
PNISR, POFUT1, POLB, POLM, PPP1R7, PRC1, PRCP, PRKAR1A, PRPF6, PRR22, PSAP, PSMD1, PSMF1, PTBP3, PWWP2A, QDPR, RAB35, RAB3GAP2, RAE1, RAPGEF2, RBFA, REEP4, RFC3, RGCC, RGL2,
RGS12, RNF14, RNF7, RPAIN, RPL10A, RPL14, RPL15, RPL23A, RPL6, RPP38, RPS13, RPS18, RPS21, RPS23, RPS25, RPS3, RPSA, RPSA2, RSPH9, RTN4RL1, RXRB, S100A4, S100B, SAP30BP, SATB1,
SCLY, SCN2B, SECISBP2, SESN1, SIRT4, SIT1, SKAP1, SLAMF6, SLC12A6, SLC16A13, SLC25A17, SLC25A5, SLC26A1, SLC30A1, SLC35A5, SLC45A3, SLC46A2, SLC4A1, SLC4A11, SLC7A7, SLCO2B1, SLCO3A1, SLPI, SMAD2, SMG8,
SNAPC3, SNRNP48, SNRPA, SNRPA1, SNX16, SNX19, SOCS4, SOD1, SOX6, SP2, SPEF2, SPTBN5, SSTR5, ST13, ST13P4, ST13P5, ST3GAL1, ST6GALNAC2, ST7, STAT5A, STOM, SUCLA2, SUPT3H, TAOK3, TBC1D22A,
TBC1D2B, TCP11L2, TESK2, TET1, TEX10, TFB1M, TFDP1, TFDP3, TG, TGFBR3, THAP1, TIAM2, TIPIN, TJP2, TMED8, TMEM11, TMEM119, TMEM59, TMEM63B, TMEM68, TMF1, TNFRSF17, TNK1, TNPO1, TOE1,
TOMM5, TOX, TRAF5, TRAF6, TRAP1, TRAT1, TRGV1, TRGV2, TRGV3, TRGV4, TRGV5, TRGV8, TRIB2, TRIM10, TRIM26, TRPC3, TRPV2, TSPAN7, TSPYL1, TSPYL6, TTC39C, TTI1, TTK, UBA52, UBE2A,
UBE2C, UBE2F, UBE2Q2, UGCG, UMPS, UNG, UPF2, UQCR10, USF2, USP30, USP33, UTP15, VMO1, VPS53, VTA1, WFDC2, WLS, WWP1, XCL1, XCL2, XPNPEP1, XPO7, YWHAZ, ZAR1L, ZBTB49,
ZDHHC6, ZEB1, ZFAND1, ZFAND6, ZNF174, ZNF2, ZNF205, ZNF408, ZNF672, ZSCAN10, ZSCAN21, ZXDC, ZZZ3

Gene list: Overexpressed genes for pigs selected for a low RFI
